# global

Organism: Homo sapiens
Source: Harmonizome dataset GeneRIF Biological Term Annotations
Set type: biological term
Association: gene-biological term associations from literature-supported statements describing functions of genes
Measurement: association by literature curation

Genes (354):
A2M, ABCG5, ABCG8, ACE, ACVR1, ADAR, ADCYAP1, ADD1, ADIPOQ, ADRB1, ADRB2, AFP, AGO1, AGO2, AGO3, AGT, AHSG, AIFM1, AIRE, ALDH2, ALDH5A1, ALK, APEX1, APOC2, APOC3,
APOE, APP, AR, AREG, ARHGDIA, ASPN, ATM, ATXN7L3, AURKB, AVPR2, BAX, BCHE, BDNF, BLOC1S1, BRCA1, BRCA2, BSX, C3, C9orf72, CA9, CASR, CBX3, CCL3, CCL3L1, CCR5,
CD163, CD4, CD44, CDC73, CDK9, CDKN1C, CDKN2A, CEBPA, CENPE, CFTR, CHEK1, CHRM1, CNR2, CNTNAP2, COL6A4P1, COL7A1, COMT, CR2, CRP, CSK, CST3, CSTF2, CSTF2T, CTNNA1, CTSD,
CTSH, CTSK, CXCR1, CYGB, CYP17A1, DCN, DDB2, DDIT3, DDX11, DEAF1, DEK, DICER1, DLK1, DLL4, DNM1L, DNMT1, DNMT3A, DNMT3B, DOT1L, DPYD, DRAP1, DRD2, DRD4, EED, EEF1A1,
EEF2, EGF, EGFR, EHMT1, EHMT2, EIF4E, EIF5A, ELAVL1, EME1, EPO, ERG, ESR1, ESRP1, ESRP2, ESRRG, EZH2, F10, FAAH, FANCM, FASLG, FGF2, FKBP4, FLT3, FLT3LG, FMR1,
FOXM1, FOXO1, FOXP1, FTO, FXN, FZD6, GCK, GLTP, GNB3, GPR119, GPR39, GRM3, GSTA1, GSTP1, GYPC, H2AC20, H3-4, H4C16, HBA1, HBB, HCFC1, HDAC1, HDAC4, HDLBP, HERC1,
HLA-DRB1, HLA-G, HMGA1, HMGA2, HMGB1, HNF4A, HOXD13, HOXD9, HRH1, HSD11B1, HSF1, HTR1A, HTR2A, ID2, IDH1, IFNG, IGFBP3, IL1A, IL1B, IL1RN, IL21, IL6, IL7, IL7R, INSR,
IRF1, IRF5, IRS1, IRS2, ITGAL, ITGB2, KCNMA1, KCNQ1, KDM5B, KIN, KIRREL1, KLF14, KLF4, L1TD1, LAMA3, LAMB3, LAMC2, LAMP1, LCN2, LCT, LIG4, LIN28A, LMNA, LMNB1, LRP8,
MAOA, MAP3K5, MBD2, MCL1, MDM2, MECP2, MEG3, MEST, MIF, MIR124-1, MIR181C, MIR185, MIR3134, MIR494, MIR633, MIR922, MKNK1, MLH1, MLLT10, MMP9, MSH2, MTHFR, MTNR1B, MUS81, MYC,
MYCN, NANOG, NDUFB2, NEIL2, NEWENTRY, NFKB1, NPPB, NQO2, NR3C1, NRGN, NRXN1, OAZ1, ORAI1, P2RY1, PAH, PANK2, PARP1, PAX3, PAX5, PCBP1, PDE4A, PGR, PIK3R1, PKLR, PKP2,
PLA2G2A, PLAGL1, PMP22, PNPT1, POLR2A, POR, PPARA, PPARD, PPFIA4, PPM1D, PPP1R15A, PPP1R8, PPP3CA, PPP3CB, PRKCA, PRL, PRMT5, PRMT6, PRNP, PROS1, PSEN1, PTEN, PTPN22, PTPN6, PTTG1,
QKI, RACK1, RASGRF1, RB1, RBL2, RBPJ, RELA, RHOD, RNF20, ROCK1, RPL13A, RPS6KB1, RUNX1, RUNX2, SALL4, SDHA, SDHB, SDHC, SETD2, SGPL1, SH3GLB1, SIRT1, SIX1, SLC16A2, SLC5A1,
SLC6A4, SLC6A8, SMAD3, SMARCA2, SNAI1, SNAI2, SOD1, SP1, SPHK1, SPINK1, SPTBN2, SSB, STX1A, STXBP1, SUOX, SUPT5H, TAF3, TCF3, TCF7L2, TERT, TET2, TF, TGFB1, TGFBR2, THBD,
TLE1, TMPRSS2, TNF, TNFSF4, TNNT2, TP53, TP63, TP73, TRAP1, TRPC1, TTN, TUT1, TYMS, U2AF2, UCHL1, UCP3, UHRF1, UNG, UPK1A, VDR, VSNL1, WDR5, XIST, XPC, XPO1,
XRCC4, XRCC5, YWHAQ, ZBTB7A
